# insulin receptor signaling pathway

Organism: Canis lupus familiaris
Source: Gene Ontology annotations
Aspect: biological process
Evidence codes: IBA biological aspect of ancestor; IEA electronic annotation

The series of molecular signals generated as a consequence of the insulin receptor binding to insulin.

Genes annotated directly (3):
- IRS1 (insulin receptor substrate 1): involved in, IEA; IBA
- IRS4 (insulin receptor substrate 4): involved in, IEA; IBA
- IRS2 (insulin receptor substrate 2): involved in, IEA; IBA

Genes annotated directly: involved in, IEA (20):
- DNAI1 (dynein axonemal intermediate chain 1)
- NDEL1 (nudE neurodevelopment protein 1 like 1)
- INSR (insulin receptor)
- MTCL2 (microtubule crosslinking factor 2)
- RAF1 (Raf-1 proto-oncogene, serine/threonine kinase)
- INS (insulin)
- FER (FER tyrosine kinase)
- HRAS (HRas proto-oncogene, GTPase)
- PDK2 (pyruvate dehydrogenase kinase 2)
- ZNF106 (zinc finger protein 106)
- SOS1 (SOS Ras/Rac guanine nucleotide exchange factor 1)
- FOXO4 (forkhead box O4)
- APC (APC regulator of WNT signaling pathway)
- C2CD5 (C2 calcium dependent domain containing 5)
- RARRES2 (retinoic acid receptor responder 2)
- PIK3R1 (phosphoinositide-3-kinase regulatory subunit 1)
- SHC1 (SHC adaptor protein 1)
- SOS2 (SOS Ras/Rho guanine nucleotide exchange factor 2)
- FOXC2 (forkhead box C2)
- MAPK1 (mitogen-activated protein kinase 1)

Genes annotated directly: involved in, IBA; IEA (13):
- PIK3R2 (phosphoinositide-3-kinase regulatory subunit 2)
- PDK4 (pyruvate dehydrogenase kinase 4)
- GRB10 (growth factor receptor bound protein 10)
- GSK3B (glycogen synthase kinase 3 beta)
- GRB14 (growth factor receptor bound protein 14)
- GPLD1 (glycosylphosphatidylinositol specific phospholipase D1)
- CAV2 (caveolin 2)
- FOXO1 (forkhead box O1)
- GSK3A (glycogen synthase kinase 3 alpha)
- APPL1 (adaptor protein, phosphotyrosine interacting with PH domain and leucine zipper 1)
- PDPK1 (3-phosphoinositide dependent protein kinase 1)
- LOC100856339 (phosphatidylinositol 3-kinase regulatory subunit gamma)
- STXBP4 (syntaxin binding protein 4)

Genes annotated directly: involved in, IBA (4):
AKT3, IGF1R, INSRR, SOCS7

Shown not to apply (1):
- GRB7 (growth factor receptor bound protein 7): involved in, IBA

Identifier: GO:0008286
Synonyms: insulin receptor signalling pathway
Parent terms: is a cell surface receptor protein tyrosine kinase signaling pathway; part of cellular response to insulin stimulus
